Organism: Bos taurus
Source: Gene Ontology annotations
Aspect: biological process
Evidence codes: IEA electronic annotation; ISS sequence or structural similarity

Genes annotated directly (2):
- PLA2G15 (phospholipase A2 group XV): involved in, ISS
- PLA2G3 (phospholipase A2 group III): involved in, IEA; ISS

Further genes annotated to more specific terms (9):
ABHD12, ABHD12B, ABHD16A, LPCAT3, MBOAT1, MBOAT2, PLA2G2F, PTDSS1, PTDSS2

GO term: phosphatidylserine metabolic process
The chemical reactions and pathways involving phosphatidylserines, any of a class of glycerophospholipids in which the phosphatidyl group is esterified to the hydroxyl group of L-serine. They are important constituents of cell membranes.
Identifier: GO:0006658
Synonyms: phosphatidylserine metabolism
Parent terms: is a modified amino acid metabolic process; is a glycerophospholipid metabolic process
Child terms with annotated genes: phosphatidylserine biosynthetic process (2); phosphatidylserine catabolic process (3); phosphatidylserine acyl-chain remodeling (4)
